GO term: outer dynein arm assembly
Species: Mus musculus
Database: Gene Ontology annotations
Description: The aggregation, arrangement and bonding together of a set of components to form an axonemal dynein outer arm, an outer arm structure present on the outer doublet microtubules of ciliary and flagellar axonemes.
Identifier: GO:0036158
Synonyms: ODA assembly
Parent terms: is a axonemal dynein complex assembly
Aspect: biological process
Evidence codes: IBA biological aspect of ancestor; IEA electronic annotation; IMP mutant phenotype; ISO sequence orthology; ISS sequence or structural similarity

Genes annotated directly (22):
- Daw1 (dynein assembly factor with WDR repeat domains 1): acts upstream of or within, IMP (occurs in tracheal epithelial cell) PMID:28289722 | acts upstream of positive effect, ISS
- Dnaaf2 (dynein, axonemal assembly factor 2): acts upstream of or within, IMP (occurs in ependymal cell; occurs in lateral ventricle) PMID:23525783; IMP (occurs in trachea epithelium) PMID:23525783
- Dnaaf1 (dynein, axonemal assembly factor 1): involved in, IEA; ISO
- Dnai2 (dynein axonemal intermediate chain 2): acts upstream of or within, ISO | involved in, IBA
- Odad2 (outer dynein arm docking complex subunit 2): acts upstream of or within, IMP (occurs in tracheal epithelial cell; occurs in trachea epithelium) PMID:23849778; ISO | involved in, IEA
- Dnal1 (dynein, axonemal, light chain 1): involved in, IBA; IEA; ISO
- Dnaaf6rt (dynein axonemal assembly factor 6, retrotransposed): involved in, ISS; ISO
- Odad3 (outer dynein arm docking complex subunit 3): acts upstream of or within, ISO | involved in, IMP PMID:25192045; IEA; ISS; IBA
- Dnaaf11 (dynein axonemal assembly factor 11): acts upstream of or within, IMP (occurs in tracheal epithelial cell; occurs in trachea) PMID:27353389 | involved in, IBA; IEA; ISO
- Dnah8 (dynein, axonemal, heavy chain 8): involved in, IBA
- Odad1 (outer dynein arm docking complex subunit 1): involved in, ISS; IBA; ISO
- Dnai1 (dynein axonemal intermediate chain 1): acts upstream of or within, ISO | involved in, IBA
- Clxn (calaxin): involved in, ISS
- Dnaaf6 (dynein axonemal assembly factor 6): involved in, ISO
- Ccdc63 (coiled-coil domain containing 63): involved in, IBA
- Dnah5 (dynein, axonemal, heavy chain 5): acts upstream of or within, ISO | involved in, IBA
- Dnaaf5 (dynein, axonemal assembly factor 5): involved in, ISS; IBA; IEA; ISO
- Dnaaf19 (dynein axonemal assembly factor 19): involved in, IEA; ISO
- Dnaaf4 (dynein axonemal assembly factor 4): involved in, IMP PMID:23872636; IBA; IEA; ISO
- Odad4 (outer dynein arm complex subunit 4): acts upstream of or within, IMP (occurs in tracheal epithelial cell; occurs in trachea) PMID:27486780; IMP (occurs in multiciliated epithelial cell; occurs in oviduct) PMID:27486780 | involved in, ISS; IEA
- Dnah17 (dynein, axonemal, heavy chain 17): involved in, ISS; ISO
- Zmynd10 (zinc finger, MYND domain containing 10): acts upstream of or within, IMP PMID:29916806 | involved in, IMP PMID:29601588; ISS; IBA; IEA; 1 more
